# ketorolac

Organism: Homo sapiens
Source: DSigDB
Evidence: approved drug, PubChem bioassay activity

Targets (2):
- PTGS2 (prostaglandin-endoperoxide synthase 2): IC50 0.424 uM
- PTGS1 (prostaglandin-endoperoxide synthase 1): IC50 0.013 uM
